Organism: Gallus gallus
Source: miRDB v6.0
Method: targets predicted by MirTarget, scored from 50 to 100; a score above 80 is most likely real

Predicted targets, score 80 to 90 (70):
- ADCY1 (adenylate cyclase 1)
- AGPAT1 (1-acylglycerol-3-phosphate O-acyltransferase 1)
- AMN1 (antagonist of mitotic exit network 1 homolog)
- BTRC (beta-transducin repeat containing E3 ubiquitin protein ligase)
- CCR8 (C-C motif chemokine receptor 8)
- CLINT1 (clathrin interactor 1)
- CMTM7 (CKLF like MARVEL transmembrane domain containing 7)
- COBL (cordon-bleu WH2 repeat protein)
- CREB3L2 (cAMP responsive element binding protein 3 like 2)
- CYB5A (cytochrome b5 type A)
- DAAM1 (dishevelled associated activator of morphogenesis 1)
- DGKD (diacylglycerol kinase delta)
- DHRS11 (dehydrogenase/reductase 11)
- DNAJC7 (DnaJ heat shock protein family (Hsp40) member C7)
- DRAM1 (DNA damage regulated autophagy modulator 1)
- ELMO1 (engulfment and cell motility 1)
- ENAH (ENAH actin regulator)
- FADS1 (fatty acid desaturase 1)
- FAM129B (family with sequence similarity 129 member B)
- FEZF1 (FEZ family zinc finger 1)
- FRMD5 (FERM domain containing 5)
- GAS1 (growth arrest specific 1)
- GJC2 (gap junction protein gamma 2)
- GRK5 (G protein-coupled receptor kinase 5)
- HEG1 (heart development protein with EGF like domains 1)
- IGF2R (insulin like growth factor 2 receptor)
- INTS6L (integrator complex subunit 6 like)
- KAT6B (lysine acetyltransferase 6B)
- KLF12 (Kruppel-like factor 12)
- LAPTM5 (lysosomal protein transmembrane 5)
- LEMD3 (LEM domain containing 3)
- LOC107052143 (olfactory receptor 10A7-like)
- LRRC27 (leucine rich repeat containing 27)
- MARCHF4 (membrane associated ring-CH-type finger 4)
- MPZL2 (myelin protein zero like 2)
- MTPN (myotrophin)
- MYO7B (myosin VIIB)
- NEURL1B (neuralized E3 ubiquitin protein ligase 1B)
- NR2E1 (nuclear receptor subfamily 2 group E member 1)
- PEAK1 (pseudopodium enriched atypical kinase 1)
- PEX16 (peroxisomal biogenesis factor 16)
- PFKFB3 (6-phosphofructo-2-kinase/fructose-2,6-biphosphatase 3)
- PIGG (phosphatidylinositol glycan anchor biosynthesis class G)
- POC1A (POC1 centriolar protein A)
- PRPSAP1 (phosphoribosyl pyrophosphate synthetase associated protein 1)
- PTPRA (protein tyrosine phosphatase, receptor type A)
- RBM27 (RNA binding motif protein 27)
- RHBDL3 (rhomboid like 3)
- RTF1 (RTF1 homolog, Paf1/RNA polymerase II complex component)
- SELENOI (selenoprotein I)
- SIAH2 (siah E3 ubiquitin protein ligase 2)
- SIK3 (SIK family kinase 3)
- SLC25A24 (solute carrier family 25 member 24)
- SLC25A37 (solute carrier family 25 (mitochondrial iron transporter), member 37)
- SPATS2L (spermatogenesis associated serine rich 2 like)
- SRGAP1 (SLIT-ROBO Rho GTPase activating protein 1)
- SS18L1 (SS18L1, nBAF chromatin remodeling complex subunit)
- TAFA2 (TAFA chemokine like family member 2)
- TMEM174 (transmembrane protein 174)
- TMEM9 (transmembrane protein 9)
- TNPO1 (transportin 1)
- TPRA1 (transmembrane protein adipocyte associated 1)
- TRDMT1 (tRNA aspartic acid methyltransferase 1)
- UBE2J1 (ubiquitin conjugating enzyme E2 J1)
- UBE2J2 (ubiquitin conjugating enzyme E2 J2)
- UBE2Z (ubiquitin conjugating enzyme E2 Z)
- UBN1 (ubinuclein 1)
- WASHC2C (WASH complex subunit 2C)
- YPEL2 (yippee like 2)
- ZNF451 (zinc finger protein 451)

Predicted targets, score 90 to 100 (24):
ANKS1A, AUTS2, CARD10, CCDC30, CPEB4, CRBN, ELFN2, EPC2, GPATCH2L, ISL1, KCNA6, MAGI1, MORC4, MTDH, PCASP1, PDIK1L, PDZRN3, PHF20L1, PIK3CG, RAP1B, SRSF2, SYT9, TOB2, VPS36

Transcript models since retired from RefSeq, score 80 or more (42):
- XM_015288343
- XM_015278740
- XM_015280488
- XM_015282318
- XM_015293832
- XM_015295750
- XM_015287722
- XM_015288389
- XM_015278739
- XM_015293831
- XM_015282317
- XM_015278742
- XM_015295301
- XM_015292693
- XM_015282319
- XM_015288303
- XM_015278736
- XM_015275714
- XM_015292740
- XM_015293963
- XM_015298229
- XM_015296498
- XM_004950993
- XM_015282315
- XM_015293204
- XM_422725
- XM_015288390
- XM_015295751
- XM_015287959
- XM_015288386
- XM_015288338
- XM_015284857
- XM_004937900
- XM_015278738
- XM_004942641
- XM_015288302
- XM_015293830
- XM_015278735
- XM_015287958
- XM_001233980
- XM_015298231
- XM_015288333

microRNA: gga-miR-12269-3p
